Organism: Homo sapiens
Source: Gene Ontology annotations
Aspect: biological process
Evidence codes: IEA electronic annotation

Genes annotated directly (2):
- CASP3 (caspase 3): involved in, IEA
- CASP9 (caspase 9): involved in, IEA

Further genes annotated to more specific terms (2):
TNFRSF21, TP53

GO term: glial cell apoptotic process
Any apoptotic process in a glial cell, a non-neuronal cell of the nervous system.
Identifier: GO:0034349
Synonyms: apoptosis of glia; apoptosis of glial cells; glia apoptosis; glia programmed cell death by apoptosis; glial cell programmed cell death by apoptosis; programmed cell death of glia by apoptosis
Parent terms: is a apoptotic process
Child terms with annotated genes: oligodendrocyte apoptotic process (2)
